Organism: Homo sapiens
Source: miEAA, miRPathDB GO Cellular component mature

microRNAs (11):
hsa-miR-199a-5p, hsa-miR-146a-5p, hsa-miR-451a, hsa-miR-335-5p, hsa-miR-34c-5p, hsa-miR-200c-3p, hsa-miR-145-5p, hsa-miR-152-3p, hsa-miR-125b-5p, hsa-miR-223-3p, hsa-miR-34a-5p

microRNA set: receptor complex
